Organism: Homo sapiens
Source: Enrichr library Rummagene signatures
Set type: gene sets mined from supplementary tables of open-access papers
Resource: https://rummagene.com/

Labelled up (247):
ABO, ACTR3B, ADAMTS9, ADRA2B, ALPL, ANGPT2, ANGPTL7, ANKRD2, ANKRD37, APOC2, AQP1, ARHGAP18, ASB3, ATAD3A, ATAD3B, ATAD3C, AURKC, BOLA2, BOLA2B, CABCOCO1, CABP7, CALB2, CATSPERG, CCL2, CCN4,
CCSER1, CD163, CD34, CD44, CHI3L1, CHMP3, CHRFAM7A, CHRM5, CHRNA7, CLCNKA, CLCNKB, CLDN22, CLRN3, CNTN6, CPA2, CPLX2, CREB3L3, CREG2, CRYBA2, CRYBB2, CYSLTR2, DACT2, DDR2, DDX11, DDX11L8,
DDX12P, DENND1C, DERL3, DMBT1, EDNRA, EGF, EHF, EN2, ENPEP, EPN3, ESPNL, ETV4, F13A1, FAM167B, FATE1, FCGBP, FCGR2A, FCGR2B, FCGR2C, FCGR3A, FCGR3B, FIBCD1, FLACC1, FYB1, GALNTL5,
GAP43, GIPR, GNG13, GPAT2, GPD2, GPR75-ASB3, GREM2, GRM1, GRP, H2AB1, H2AB2, H2AB3, H2AC4, H2AC8, HAMP, HGFAC, HILPDA, HLA-DRB1, HLA-DRB3, HLA-DRB4, HLA-DRB5, HMBOX1, HNF1A, HOXD3, HSPA1B,
IER3, IGF2, IGLL1, IGLL5, IKBKE, IL20RB, IL6, ISY1, ISY1-RAB43, KCNG1, KCNJ9, KHDC1, KHDC1L, KIF5A, KIF5C, KIRREL1, KLHL36, KLK14, KLK7, LAMP5, LCN10, LIF, LILRA1, LILRA2, LILRA3,
LILRA4, LILRA6, LILRB1, LILRB2, LILRB5, LRIT2, LYL1, MAD2L1, MCHR1, MESP2, METTL27, MFNG, MIA, MICOS10-NBL1, MS4A14, MT1X, MT2A, MTPN, MYBPC2, MYO9A, MYRIP, NABP1, NANOS2, NBL1, NEB,
NEFH, NEFM, NHLH2, NKX3-1, NLGN4X, NLGN4Y, NME1-NME2, NME2, NME2P1, NME8, NPC1L1, NPR1, NPR3, NQO1, NUPR1, OPRK1, PAX7, PAX8, PCDHA5, PDE6B, PDYN, PHACTR1, PIRT, PKP4, PLA1A,
PLA2G3, PLA2G4A, PMF1, PMF1-BGLAP, POMC, PPAN, PPAN-P2RY11, PPM1N, PTCD1, PTGES, PTPN20, PTPRH, RAD51D, RAMP2, RAMP3, RANBP2, RAPGEF4, RASAL3, RBM14, RBM14-RBM4, RELN, RESP18, RFPL1, RFPL2, RFPL3,
RFPL4A, RFPL4AL1, RGS16, RIMBP3, RIMBP3B, RIMBP3C, RNASE2, RNASE3, RNASEH1, RNF103-CHMP3, RNF212, RRAD, RSPH3, SCN4B, SELE, SERPINA3, SERPINA5, SERPINF2, SLC17A6, SLC1A7, SLC4A11, SPACDR, SPESP1, SRPX, STBD1,
STC1, STEAP3, SYT2, SYTL2, TAC3, TESPA1, THBS1, TLX2, TMED7, TMED7-TICAM2, TMEM74, TNNI3, TRPC4, TTC39A, TTPA, VAMP1, WDR64, WNT2, YBX2, ZNF397, ZNF683, ZP3

Gene list: PMC4149353-pone.0102909.s008.xlsx-Cortex DLB UP sig-Name
Study: PMC4149353
